Organism: Rattus norvegicus
Source: Gene Ontology annotations
Aspect: biological process
Evidence codes: IDA direct assay; IEA electronic annotation; IEP expression pattern; ISO sequence orthology

Genes annotated directly (4):
- Ahr (aryl hydrocarbon receptor): involved in, IDA PMID:9658193; IEA; ISO
- Lmnb1 (lamin B1): involved in, IEP PMID:16548065
- Pde2a (phosphodiesterase 2A): involved in, ISO
- Slc46a3 (solute carrier family 46, member 3): involved in, ISO

GO term: cellular response to 2,3,7,8-tetrachlorodibenzodioxine
Any process that results in a change in state or activity of a cell (in terms of movement, secretion, enzyme production, gene expression, etc.) as a result of a 2,3,7,8-tetrachlorodibenzodioxine stimulus.
Identifier: GO:1904613
Synonyms: cellular response to dioxin; cellular response to TCDD
Parent terms: is a cellular response to chemical stimulus; is a response to 2,3,7,8-tetrachlorodibenzodioxine
